Organism: Homo sapiens
Source: Enrichr library Orphanet Augmented 2021
Set type: genes associated with a disease
Resource: http://www.orphadata.org/

Genes (101):
- ABCB8 (ATP binding cassette subfamily B member 8)
- AC093838
- ADCK5 (aarF domain containing kinase 5)
- ANAPC2 (anaphase promoting complex subunit 2)
- AP5Z1 (adaptor related protein complex 5 subunit zeta 1)
- ARFGAP1 (ARF GTPase activating protein 1)
- ATAD3B (ATPase family AAA domain containing 3B)
- ATG2A (autophagy related 2A)
- ATG4B (autophagy related 4B cysteine peptidase)
- ATP13A1 (ATPase 13A1)
- ATXN7L2 (ataxin 7 like 2)
- BRAT1 (BRCA1 associated ATM activator 1)
- C1orf159 (chromosome 1 open reading frame 159)
- CAPN10 (calpain 10)
- CAPN15 (calpain 15)
- CDAN1 (codanin 1)
- CHTF18 (chromosome transmission fidelity factor 18)
- CIAO3 (cytosolic iron-sulfur assembly component 3)
- CLASRP (CLK4 associating serine/arginine rich protein)
- CLCN7 (Cl-/H+ antiporter 7)
- CROCCP2 (CROCC pseudogene 2)
- CSNK1D (casein kinase 1 delta)
- CTU2 (cytosolic thiouridylase subunit 2)
- DCAF15 (DDB1 and CUL4 associated factor 15)
- DENND4B (DENN domain containing 4B)
- DHX34 (DExH-box helicase 34)
- DHX37 (DEAH-box helicase 37)
- DOT1L (DOT1 like histone lysine methyltransferase)
- DUS3L (dihydrouridine synthase 3 like)
- E4F1 (E4F transcription factor 1)
- EDC4 (enhancer of mRNA decapping 4)
- FAAP100 (FA core complex associated protein 100)
- FBXL6 (F-box and leucine rich repeat protein 6)
- FZR1 (fizzy and cell division cycle 20 related 1)
- GAK (cyclin G associated kinase)
- GGA1 (golgi associated, gamma adaptin ear containing, ARF binding protein 1)
- GGA3 (golgi associated, gamma adaptin ear containing, ARF binding protein 3)
- GLI4 (GLI family zinc finger 4)
- GMEB2 (glucocorticoid modulatory element binding protein 2)
- HGS (hepatocyte growth factor-regulated tyrosine kinase substrate)
- IGHMBP2 (immunoglobulin mu DNA binding protein 2)
- INO80E (INO80 complex subunit E)
- INPP5E (inositol polyphosphate-5-phosphatase E)
- INTS11 (integrator complex subunit 11)
- KLHDC4 (kelch domain containing 4)
- KLHL17 (kelch like family member 17)
- KMT2B (lysine methyltransferase 2B)
- LRRC14 (leucine rich repeat containing 14)
- LRSAM1 (leucine rich repeat and sterile alpha motif containing 1)
- LRWD1 (leucine rich repeats and WD repeat domain containing 1)
- MIIP (migration and invasion inhibitory protein)
- MTG2 (mitochondrial ribosome associated GTPase 2)
- MUS81 (MUS81 structure-specific endonuclease subunit)
- NCAPH2 (non-SMC condensin II complex subunit H2)
- NCLN (nicalin)
- NDOR1 (NADPH dependent diflavin oxidoreductase 1)
- NOC4L (nucleolar complex associated 4 homolog)
- OGFR (opioid growth factor receptor)
- PCNX3 (pecanex 3)
- PHRF1 (PHD and ring finger domains 1)
- PIDD1 (p53-induced death domain protein 1)
- PNKP (polynucleotide kinase 3'-phosphatase)
- POLG (DNA polymerase gamma, catalytic subunit)
- RANBP3 (RAN binding protein 3)
- RAVER1 (ribonucleoprotein, PTB binding 1)
- RCE1 (Ras converting CAAX endopeptidase 1)
- REXO1 (RNA exonuclease 1 homolog)
- RHOT2 (ras homolog family member T2)
- RTEL1 (regulator of telomere elongation helicase 1)
- SART1 (spliceosome associated factor 1, recruiter of U4/U6.U5 tri-snRNP)
- SELENOO (selenoprotein O)
- SIRT6 (sirtuin 6)
- SKIC2 (SKI2 subunit of superkiller complex)
- SNAPC4 (small nuclear RNA activating complex polypeptide 4)
- SRRT (serrate, RNA effector molecule)
- STK11IP (serine/threonine kinase 11 interacting protein)
- TAF1C (TATA-box binding protein associated factor, RNA polymerase I subunit C)
- TBL3 (transducin beta like 3)
- TELO2 (telomere maintenance 2)
- TEPSIN (TEPSIN adaptor related protein complex 4 accessory protein)
- TOP3B (DNA topoisomerase III beta)
- TRABD (TraB domain containing)
- TRAF2 (TNF receptor associated factor 2)
- TRMT1 (tRNA methyltransferase 1)
- TRMT2A (tRNA methyltransferase 2A)
- TUBGCP6 (tubulin gamma complex component 6)
- WDR24 (WD repeat domain 24)
- WRAP73 (WD repeat containing, antisense to TP73)
- XRCC3 (X-ray repair cross complementing 3)
- YJU2B (YJU2 splicing factor homolog B)
- ZBTB17 (zinc finger and BTB domain containing 17)
- ZBTB48 (zinc finger and BTB domain containing 48)
- ZC3H18 (zinc finger CCCH-type containing 18)
- ZC3H3 (zinc finger CCCH-type containing 3)
- ZFYVE27 (zinc finger FYVE-type containing 27)
- ZGPAT (zinc finger CCCH-type and G-patch domain containing)
- ZNF335 (zinc finger protein 335)
- ZNF341 (zinc finger protein 341)
- ZNF408 (zinc finger protein 408)
- ZNF628 (zinc finger protein 628)
- ZNF707 (zinc finger protein 707)

Gene list: Spinal muscular atrophy with respiratory distress type 1 ORPHA:98920
